# ZXDB (zinc finger X-linked duplicated B)

Organism: Homo sapiens
Source: ChEA3 tissue library, osteoblast
Content: genes co-expressed with the factor in samples of this tissue

Co-expressed genes (300):
BRD10, ZNF148, INO80D, FRS2, BRAF, ZBTB1, MED13, ZNF800, RALGAPA1, MKLN1, ZBTB41, USP34, UBE4A, SETX, UBE3A, MORC3, ANKRD12, DMXL1, HECTD1, PTAR1, TAOK1, ZNF12, MYO9A, GPATCH2L, CASD1,
ZFYVE9, TNKS, ELK4, ZC3H11A, ZYG11B, STRN, MAP3K2, MON2, RNF139, CHIC1, DENND4C, TRAPPC8, ATG2B, WASHC4, NHLRC2, ZNF441, BRWD1, RAPGEF2, USP24, AFF4, ZNF518A, SNX13, ZMYM4, TRAPPC11, XRN1,
KMT2C, WDFY3, TDRD3, ANKIB1, ESYT2, LCA5, SPOPL, MICU3, MIB1, FER, ARID2, ATMIN, ZNF354C, ZBTB11, NUFIP2, RLIM, SPG11, BAG5, PIKFYVE, ZNF615, UBR2, USP9X, PHF20L1, ZNF638, ECPAS,
PPM1A, NOTCH2, DENND1B, RP11-113D6.10, SNRK, JMJD1C, ZNF780B, ZNF708, TRIM13, NF1, ARFGEF1, STAM2, BNIP2, SMG1, AKAP9, ASH1L, LMBR1, CEP350, RLF, BLTP1, DOP1A, DNAJC13, PAN3, ZNF776, ZNF236,
FBXL3, CAMSAP2, PDS5A, RB1CC1, ERCC6L2, ZNF292, KMT2E, RUFY2, GAPVD1, HOOK3, NCOA2, TNKS2, SPRED1, MIER1, ZNF624, FAT1, RO60, SLC30A7, ATF2, SMAD4, ZNF417, VPS50, ZMYM2, GTF2A1, ACAP2,
TRIP11, RBAK, AKAP11, EXOC8, CDK13, MTDH, DCUN1D4, SKIC3, SOS2, ASB7, ZXDA, TRIM33, ZZZ3, FBXO3, CPLANE1, VCPIP1, OSMR, PSEN1, ZNF33A, RAB3GAP2, DDX6, CMTR2, ZNF140, FNDC3B, MARCHF7,
KIDINS220, SLK, MYO1E, CFAP97, HYCC2, ATAD2B, HAPSTR1, ATL3, VPS13D, SGPP1, ARHGAP35, TENT2, TM9SF2, CRYBG3, XPR1, RANBP2, JMY, SIKE1, ARHGAP12, DNAJB14, ZBTB37, CHD9, DHX32, BPTF, FBXL4,
CUL5, LMTK2, SLC66A3, KLHL9, USP45, SNX14, BTBD7, ARHGEF12, ZNF398, GSK3B, UBN2, MAN1A2, CASK, ZNF836, LNPEP, COP1, ARHGAP32, PIK3CA, TOPORS, SCAF8, SEC31A, SMARCAD1, PDZD8, RBM12B, ICE1,
PHC3, ZKSCAN8, FBXL17, HEATR5B, HCFC2, ZMYM5, ARB2A, HMBOX1, CDC42BPA, SCAF11, ZNF436, COG3, IARS1, MPDZ, POLK, GPBP1L1, RAB11FIP1P1, ZNF510, KRIT1, EPC2, BCLAF3, SHPRH, SLC39A9, LRRC37A16P, RESF1,
LRBA, VWA8, CEP85L, WDR7, RAP2A, ANKRD18EP, DMXL2, FBXO25, ARMCX5, RIMKLBP2, AGGF1, PLEKHM3, CSNK1G3, RELCH, TTC3, ZDHHC21, AFTPH, TMCC1, KDM5A, ZNF91, SNX30, ITSN2, SENP6, TPP2, LEMD3,
BMS1P2, EFR3A, TMEM106B, ZNF329, ZC2HC1A, SOS1, S100PBP, TOGARAM1, ZNF81, LONP2, ATP11B, ETAA1, RIPK1, ZNF623, SLC25A36, CPNE3, RALGAPB, RSPRY1, USP38, RNMT, ZNF17, ANKRD36, KCNIP4, EPS15, AHR,
TET2, BTAF1, SPAG9, LARP1B, DDHD1, ATM, ZBTB10, DENND4A, TMED10, UBR5, EPM2AIP1, FOXJ3, TRPC1, RP11-274B21.1, RBMS3, CAPN7, REST, TBC1D23, SLFN5, GNAQ, IFT70B, PHKB, BIRC6, ATXN7, MLH3
